# Calcium Channel Regulator Activity (GO:0005246)

Organism: Homo sapiens
Source: Enrichr library GO Molecular Function 2026
Set type: genes annotated to a Gene Ontology molecular function
Resource: http://www.geneontology.org/

Genes (52):
REM2, AMBP, REM1, NRXN1, TNNI3, YWHAE, FKBP1A, SRI, RASA3, CABP2, CAV3, STIMATE, RRAD, STAC2, CACNG1, MICU1, SLC30A1, ITPR1, ATP2A2, CACNG4, SGK1, CACNB1, CABP5, CACNB4, MCUB,
GEM, CACNG7, CALM1, CABP4, STIM2, CALM2, FKBP1B, CABP1, PDE4B, NRXN2, STAC3, NPY2R, CACNG8, PRKG1, NOS1, GSTM2, ATP2A3, STIM1, CALM3, CACNG6, PACSIN3, CACNB3, STAC, NPY, PHPT1,
SGK3, PDE4D
